Regulator (lncRNA or gene): PDIA3P1 (protein disulfide isomerase family A member 3 pseudogene 1)
Species: Homo sapiens
Database: LncTarD

Positively regulated targets (3):
- TRAF6 (TNF receptor associated factor 6): Hepatocellular carcinoma, ceRNA(miR-125/124), NF-kB signaling pathway(+);chemosensitivity(-); PMID 31509261
- RELA (RELA proto-oncogene, NF-kB subunit): Malignant glioma, ceRNA(miR-124-3p), epithelial to mesenchymal transition(+);angiogenesis(+); PMID 32127518
- G6PD (glucose-6-phosphate dehydrogenase): Multiple myeloma, transcriptional regulation, chemoresistance(+); PMID 29501744
